axon guidance receptor activity
Bos taurus, Gene Ontology annotations

Combining with an extracellular messenger and transmitting the signal from one side of the membrane to the other to results in a change in cellular activity involved in axon guidance.

Identifier: GO:0008046
Synonyms: receptor activity involved in axon guidance
Parent terms: is a transmembrane signaling receptor activity
Aspect: molecular function
Evidence codes: IBA biological aspect of ancestor; IEA electronic annotation

Genes annotated directly (1):
- PTK7 (protein tyrosine kinase 7 (inactive)): enables, IBA

Genes annotated directly: enables, IEA (5):
EPHA7, EPHB1, EPHB2, GFRA3, ROBO1
